GO term: S-methylmethionine metabolic process
Species: Sus scrofa
Database: Gene Ontology annotations
Description: The chemical reactions and pathways involving S-methyl-methionine (SMM). SMM can be converted to methionine by donating a methyl group to homocysteine, and concurrent operation of this reaction and that mediated by MMT sets up the SMM cycle.
Identifier: GO:0033477
Synonyms: S-methylmethionine metabolism
Parent terms: is a modified amino acid metabolic process; is a sulfur compound metabolic process
Aspect: biological process
Evidence codes: IEA electronic annotation

Genes annotated directly (1):
- BHMT (betaine--homocysteine S-methyltransferase): involved in, IEA
